# chronic inflammatory demyelinating polyradiculoneuropathy

Organism: Homo sapiens
Source: Rat Genome Database disease ontology annotations
Evidence codes: IEP expression pattern; ISO sequence orthology

An autoimmune disease of peripheral nervous system that is characterized by inflammation of nerve roots and peripheral nerves and destruction of the fatty protective covering (myelin sheath) over the nerves. This affects how fast the nerve signals are transmitted and leads to loss of nerve fibers.

Genes annotated directly (3):
- CCL28 (C-C motif chemokine ligand 28): ISO PMID:19050296
- CCL5 (C-C motif chemokine ligand 5): ISO PMID:19050296
- MMP9 (matrix metallopeptidase 9): IEP PMID:10408538

Identifier: DOID:5213
Synonyms: chronic inflammatory demyelinating polyneuropathy; chronic inflammatory polyradiculoneuropathies; Chronic Inflammatory Polyradiculoneuropathy; Chronic Inflammatory Polyradiculopathies; Chronic Inflammatory Polyradiculopathy; CIDP
Parent terms: is a autoimmune disease of peripheral nervous system; is a polyradiculoneuropathy; is a demyelinating polyneuropathy
